Organism: Drosophila melanogaster
Source: FlyBase phenotype annotations (phenotypic class, or the anatomical structure affected)

Genes whose perturbation gives this phenotype (3):
- oc (ocelliless): oc<9> PMID:1997208
- sim (single-minded): sim<2> PMID:1997208
- sli (slit): sli<2> PMID:1997208

Phenotype: larval ventral VUM motor neuron of abdominal 1 neuromere
Larval ventral VUM motor neuron with its soma in the abdominal 1 neuromere. It forms type II synapses to a muscle cell of abdominal 1 ventral oblique muscle 1 and a muscle cell of abdominal 1 ventral oblique muscle 5 and a muscle cell of abdominal 1 ventral oblique muscle 4 and a muscle cell of abdominal 1 ventral longitudinal muscle 1 and a muscle cell of abdominal 1 ventral longitudinal muscle 2 and a muscle cell of abdominal 1 ventral oblique muscle 2.
Identifier: FBbt:00002248
Synonyms: A1 MNSNb/d-II; A1 ventral VUM MN; abdominal 1 MNSNb/d-II; abdominal 1 ventral VUM MN; abdominal 1 ventral VUM motor neuron; abdominal 1 VUM2 neuron
Parent terms: is a larval abdominal 1 neuron; is a larval A1-7-innervating ventral VUM motor neuron
